Relations of Homo sapiens RBM7 in curated interaction databases, through Pathway Commons

RBM7 interacts with APOBEC3C (BioGRID) [PMID 34133714]; ATF1 (BioGRID) [PMID 29884807]; BAG4 (BioGRID) [PMID 34133714]; C1D (IntAct/BioGRID) [PMID 24981860, 28514442, 33961781]; CCAR2 (BioGRID) [PMID 32152128]; CCDC85B (IntAct/BioGRID/HPRD) [PMID 16189514]; CCDC88B (IntAct/BioGRID) [PMID 32296183]; CDC5L (IntAct/BioGRID) [PMID 20467437]; CDK2 (IntAct/BioGRID) [PMID 26496610]; CHERP (IntAct/BioGRID) [PMID 22365833]; CLK2 (IntAct/BioGRID) [PMID 23602568]; CPSF7 (BioGRID) [PMID 34133714]; CUL3 (IntAct/BioGRID) [PMID 21145461]; DDX17 (BioGRID) [PMID 34133714]; DHX8 (IntAct/BioGRID) [PMID 22365833]; DIS3L (BioGRID) [PMID 24981860]; DMRTB1 (BioGRID) [PMID 34133714]; DOT1L (BioGRID) [PMID 35850772]; EIF4E2 (BioGRID) [PMID 24981860]; ELMO3 (IntAct/BioGRID) [PMID 26496610]; ENG (IntAct/BioGRID) [PMID 31540324]; EP300 (BioGRID) [PMID 33742100]; ESR1 (IntAct/BioGRID) [PMID 31527615]; ESR2 (BioGRID) [PMID 29509190]; EVI5L (IntAct/BioGRID) [PMID 32296183].
RBM7 interacts with EXOSC1 (IntAct/BioGRID) [PMID 24981860, 26496610, 28514442]; EXOSC10 (IntAct/BioGRID) [PMID 24981860, 26496610, 29395067, 35271311]; EXOSC2 (BioGRID) [PMID 24981860, 33961781, 35271311]; EXOSC3 (IntAct/BioGRID) [PMID 24981860, 26186194, 26496610, 28514442, 33961781]; EXOSC4 (BioGRID) [PMID 24981860, 33961781]; EXOSC5 (IntAct/BioGRID) [PMID 24981860, 26496610, 33961781, 35271311]; EXOSC6 (IntAct/BioGRID) [PMID 24981860, 26496610]; EXOSC7 (IntAct/BioGRID) [PMID 24981860, 26186194, 28514442, 33961781, 34133714, 35271311]; EXOSC8 (IntAct/BioGRID) [PMID 24981860, 26186194, 28514442, 33961781, 34133714]; EXOSC9 (IntAct/BioGRID) [PMID 24981860, 26496610]; FMO2 (BioGRID) [PMID 22242598]; FUS (BioGRID) [PMID 29884807]; FZR1 (BioGRID) [PMID 33306668]; GIGYF2 (BioGRID) [PMID 24981860]; GNPDA1 (HPRD) [PMID 16189514]; H4C1 (BioGRID) [PMID 30804502]; H4C11 (BioGRID) [PMID 30804502]; H4C12 (BioGRID) [PMID 30804502]; H4C13 (BioGRID) [PMID 30804502]; H4C14 (BioGRID) [PMID 30804502]; H4C15 (BioGRID) [PMID 30804502]; H4C16 (BioGRID) [PMID 30804502]; H4C2 (BioGRID) [PMID 30804502]; H4C3 (BioGRID) [PMID 30804502]; H4C4 (BioGRID) [PMID 30804502].
RBM7 interacts with H4C5 (BioGRID) [PMID 30804502]; H4C6 (BioGRID) [PMID 30804502]; H4C8 (BioGRID) [PMID 30804502]; H4C9 (BioGRID) [PMID 30804502]; HAUS1 (DIP) [PMID 19369198]; HAUS2 (DIP) [PMID 19369198]; HAUS3 (DIP) [PMID 19369198]; HAUS4 (DIP) [PMID 19369198]; HAUS5 (DIP) [PMID 19369198]; HAUS6 (IntAct/DIP/BioGRID) [PMID 19369198]; HAUS7 (DIP) [PMID 19369198]; HAUS8 (DIP) [PMID 19369198]; HBS1L (BioGRID) [PMID 24981860]; HMG20A (IntAct/BioGRID/HPRD) [PMID 16189514]; HNF4A (BIND) [PMID 14988562]; HNRNPA1 (BioGRID) [PMID 22446626, 34079125]; HNRNPF (IntAct/BioGRID) [PMID 28514442, 33961781]; HNRNPH1 (BioGRID) [PMID 35271311]; HNRNPK (IntAct/BioGRID/HPRD) [PMID 16189514, 29892012, 34133714]; HNRNPUL2 (BioGRID) [PMID 33961781]; HSF2 (IntAct/BioGRID) [PMID 26496610]; HTATSF1 (IntAct/BioGRID) [PMID 26186194, 28514442, 33961781]; KCTD6 (BioGRID) [PMID 33961781]; KHDRBS1 (IntAct/BioGRID) [PMID 22365833]; KHDRBS3 (IntAct/BioGRID) [PMID 10688190, 16189514, 19447967].
RBM7 interacts with KIF1B (IntAct/BioGRID) [PMID 26496610]; KRT31 (BioGRID) [PMID 34133714]; LUC7L (IntAct/BioGRID) [PMID 26186194, 28514442]; MAP3K7 (IntAct/BioGRID) [PMID 26496610]; MATR3 (BioGRID) [PMID 29884807]; MEN1 (BioGRID) [PMID 35850772]; MIS18BP1 (IntAct/BioGRID) [PMID 26496610]; MPHOSPH6 (BioGRID) [PMID 24981860, 33961781]; MTREX (IntAct/BioGRID) [PMID 24981860, 26186194, 26496610, 28514442, 33961781, 35271311]; MYC (BIND/BioGRID) [PMID 12808131, 29467282, 35013218]; MYCN (BioGRID) [PMID 35013218]; NBEAL2 (IntAct) [PMID 29187380]; NCBP1 (IntAct/BioGRID) [PMID 26496610]; NCBP2 (IntAct/BioGRID) [PMID 26382858, 26496610]; NONO (BioGRID) [PMID 35271311]; PABPC5 (BioGRID) [PMID 33961781]; PCNA (IntAct/BioGRID) [PMID 26496610]; PHF5A (BioGRID) [PMID 33961781]; PHKA1 (BioGRID) [PMID 33961781]; PLEKHA4 (BioGRID) [PMID 31091453]; PLOD1 (IntAct/BioGRID) [PMID 28514442, 33961781]; PPP2R1A (IntAct/BioGRID) [PMID 19156129, 28330616, 33961781]; PPP2R2A (IntAct/BioGRID) [PMID 26496610, 28330616]; PPP2R2B (IntAct/BioGRID) [PMID 19156129, 33961781]; PPP2R2C (IntAct/BioGRID) [PMID 26186194, 28514442, 33961781].
RBM7 interacts with PPP2R2D (IntAct/BioGRID) [PMID 19156129, 28330616, 28514442, 33961781]; PRMT9 (BioGRID) [PMID 35271311]; QKI (BioGRID) [PMID 34133714]; RAF1 (IntAct/BioGRID) [PMID 36244648, 37045861]; RBM10 (BioGRID) [PMID 34133714]; RBM11 (BioGRID) [PMID 33961781]; RBM39 (BioGRID) [PMID 28302793]; RBM4 (IntAct/BioGRID) [PMID 22365833]; RBMX (IntAct/BioGRID/HPRD) [PMID 16189514]; RBPMS (BioGRID) [PMID 34133714]; RNF4 (BioGRID) [PMID 29180619]; SF1 (IntAct/BioGRID) [PMID 22365833]; SF3A1 (BioGRID) [PMID 26186194]; SF3A3 (IntAct/BioGRID) [PMID 26186194, 28514442]; SF3B1 (IntAct/BioGRID) [PMID 26186194, 28514442]; SF3B2 (IntAct/BioGRID) [PMID 12634307, 22365833, 26186194, 27905398, 28514442, 33961781]; SFN (IntAct/BioGRID) [PMID 36931259]; SFPQ (BioGRID) [PMID 35271311]; SHMT2 (BioGRID) [PMID 22658674]; SLC4A1AP (IntAct/BioGRID) [PMID 26186194, 28514442, 33961781]; SLIRP (BioGRID) [PMID 32877691]; SNRPA (BioGRID) [PMID 34133714, 35271311]; SNRPC (BioGRID) [PMID 33961781, 35271311]; SOX2 (IntAct/BioGRID) [PMID 23667531, 34732716]; SRRM2 (BioGRID) [PMID 16159877].
RBM7 interacts with SRRT (IntAct/BioGRID) [PMID 26496610]; SRSF3 (BioGRID/HPRD) [PMID 12634307]; SRSF6 (BioGRID) [PMID 33961781]; TAF1 (BIND) [PMID 12808131]; TFIP11 (BioGRID) [PMID 34133714]; TRIM24 (BioGRID) [PMID 31753913]; TRIM31 (BioGRID) [PMID 34650049]; USP45 (IntAct/BioGRID) [PMID 26496610]; YBX3 (DIP) [PMID 19369198]; YWHAB (IntAct/BioGRID) [PMID 35271311, 36931259]; YWHAE (IntAct/BioGRID) [PMID 35271311, 36931259]; YWHAG (IntAct/BioGRID) [PMID 26496610, 36931259]; YWHAH (IntAct/BioGRID) [PMID 26496610, 28514442, 33961781, 36931259]; YWHAQ (IntAct/BioGRID) [PMID 36931259]; YWHAZ (BioGRID) [PMID 36931259]; ZC3H18 (IntAct/BioGRID) [PMID 26496610, 28514442, 29298432, 33961781]; ZCCHC8 (IntAct/BioGRID) [PMID 16263084, 24981860, 26186194, 26344197, 26496610, 27905398 and 4 more]; ZRANB1 (BioGRID) [PMID 35944360].
RBM7 is in a complex with MTREX (IntAct/CORUM) [PMID 14681455, 21855801, 27905398]; ZCCHC8 (IntAct/CORUM) [PMID 14681455, 21855801, 27905398].